Disease: orofaciodigital syndrome XIV
Species: Homo sapiens
Database: Rat Genome Database disease ontology annotations
Description: An orofaciodigital syndrome that is characterized by severe microcephaly, trigonocephaly, severe intellectual disability and micropenis, in addition to oral, facial and digital malformations (gingival frenulae, lingual hamartomas, cleft/lobulated tongue, cleft palate, telecanthus, up-slanting palpebral fissures, microretrognathia, postaxial polydactyly of hands and duplication of hallux) that has material basis in homozygous or compound heterozygous mutation in the C2CD3 gene on chromosome 11q13.
Identifier: DOID:0060958
Synonyms: C2CD3-RELATED CONDITION; C2CD3-RELATED DISORDERS; OFD14; orofaciodigital syndrome 14; OROFACIODIGITAL SYNDROME TYPE 14
Parent terms: is a autosomal recessive disease; is a orofaciodigital syndrome
Evidence codes: IAGP association of genotype and phenotype

Genes annotated directly (1):
- C2CD3 (C2 domain containing 3 centriole elongation regulator): IAGP from ClinVar; IAGP from OMIM; IAGP from ClinVar PMID:16199547; 5 more
